# abnormality of the sclera

Organism: Homo sapiens
Source: Harmonizome dataset HPO Gene-Disease Associations
Set type: phenotype
Association: gene-phenotype associations by mapping disease genes to disease phenotypes
Measurement: association by data aggregation

An abnormality of the sclera. (Human Phenotype Ontology, HP_0000591)

Genes (55):
- PYCR1 (pyrroline-5-carboxylate reductase 1)
- AKT1 (AKT serine/threonine kinase 1)
- ROR2 (ROR family WNT receptor 2)
- FKBP10 (FKBP prolyl isomerase 10)
- RMRP (RNA component of mitochondrial RNA processing endoribonuclease)
- CRTAP (cartilage associated protein)
- COL5A2 (collagen type V alpha 2 chain)
- PAX1 (paired box 1)
- SLC26A2 (solute carrier family 26 member 2)
- WNT5A (Wnt family member 5A)
- NFIX (nuclear factor I X)
- HSPG2 (heparan sulfate proteoglycan 2)
- FAM111A (FAM111 trypsin like peptidase A)
- MVK (mevalonate kinase)
- TGFBR1 (transforming growth factor beta receptor 1)
- PSMB8 (proteasome 20S subunit beta 8)
- WNT1 (Wnt family member 1)
- ESCO2 (establishment of sister chromatid cohesion N-acetyltransferase 2)
- PTEN (phosphatase and tensin homolog)
- PPIB (peptidylprolyl isomerase B)
- COL1A2 (collagen type I alpha 2 chain)
- GHR (growth hormone receptor)
- ADAMTS2 (ADAM metallopeptidase with thrombospondin type 1 motif 2)
- SALL1 (spalt like transcription factor 1)
- CTSK (cathepsin K)
- MFRP (membrane frizzled-related protein)
- COL3A1 (collagen type III alpha 1 chain)
- PRDM5 (PR/SET domain 5)
- B3GALT6 (beta-1,3-galactosyltransferase 6)
- SLC29A3 (solute carrier family 29 member 3)
- DSE (dermatan sulfate epimerase)
- BMP1 (bone morphogenetic protein 1)
- KDM6A (lysine demethylase 6A)
- IKBKG (inhibitor of nuclear factor kappa B kinase regulatory subunit gamma)
- COL5A1 (collagen type V alpha 1 chain)
- SERPINH1 (serpin family H member 1)
- CLCNKB (chloride voltage-gated channel Kb)
- KMT2D (lysine methyltransferase 2D)
- XYLT1 (xylosyltransferase 1)
- PLOD1 (procollagen-lysine,2-oxoglutarate 5-dioxygenase 1)
- TGFB3 (transforming growth factor beta 3)
- COL1A1 (collagen type I alpha 1 chain)
- TGFBR2 (transforming growth factor beta receptor 2)
- B3GAT3 (beta-1,3-glucuronyltransferase 3)
- SLC39A13 (solute carrier family 39 member 13)
- INPPL1 (inositol polyphosphate phosphatase like 1)
- ALPL (alkaline phosphatase, biomineralization associated)
- H19 (H19 imprinted maternally expressed transcript)
- CANT1 (calcium activated nucleotidase 1)
- KIFBP (kinesin family binding protein)
- ABCC6 (ATP binding cassette subfamily C member 6)
- ZNF469 (zinc finger protein 469)
- CHSY1 (chondroitin sulfate synthase 1)
- HGD (homogentisate 1,2-dioxygenase)
- CHST14 (carbohydrate sulfotransferase 14)

Link: http://compbio.charite.de/hpoweb/showterm?id=HP:0000591
